plasma membrane to endosome transport (GO:0048227)
Drosophila melanogaster, FlyEnrichr library GO Biological Process GeneRIF

Set type: genes linked to the term through PubMed papers that mention both

Genes (21):
numb trpl Lam mys Nost Tak1 Rab11 POSH crb serp Egfr Rab8 Rab4 gzl Cip4 didum sky Snap29 Patronin wash shot
